# IRF6 (interferon regulatory factor 6)

Organism: Homo sapiens
Source: ChEA3, GTEx co-expression library
Content: the 300 genes whose expression follows the factor's most closely across GTEx samples

Co-expressed genes (300):
JUP, NECTIN4, TRIM29, SACK1B, TP63, ZNF750, PERP, TFAP2A, CAPNS2, DSC3, BNIPL, SDC1, SDR42E1, PKP3, SERPINB5, GRHL2, PPP1R13L, KLF5, TUFT1, LAD1, CARD14, GPR87, RAPGEFL1, SACK1C, CERS3,
GJB3, TFAP2C, GJB5, IL20RB, ESRP1, PKP1, SACK1G, CWH43, DSP, EPHX3, RHOV, CCDC120, ARHGEF5, LYPD3, BICD2, KLK11, GRHL1, ALDH3B2, ADGRF4, CBLC, PARD6G, EVPL, PGLYRP3, PLEKHN1, RDH13,
SLC39A2, TINCR, KLC3, EPHB3, RAB38, RDH12, VAV3, FOXN1, TLCD3A, RAB25, IGSF3, NIPAL1, TMEM79, IL36R, RARG, KRT80, NIPAL4, GLTP, CDC42BPG, EFNA4, COL17A1, SBSN, PROM2, ETV3, EXPH5,
SPPL3, TMEM254, SACK1H, CTNNBIP1, CAMSAP3, EFNA3, DEGS2, LINC00640, IPPK, REEP4, KDF1, TGM5, DAPL1, SDR9C7, C6orf132, NECTIN1, KLK7, CXADR, IRX4, CDCP1, ARHGEF19, POU2F3, POF1B, ADGRF2P, INAVA,
SULT2B1, IQANK1, PGLYRP4, PTK6, TMPRSS13, RNF39, RASSF10, IL20RA, VANGL2, TACSTD2, SPINT1, PLA2G4F, ANKRD35, HS3ST6, GSDMC, WNT7B, C19orf33, LGALS7, HES2, MIR205HG, TET3, SFN, KRT5, STK24, PHLDB3,
STAP2, GGT6, CHMP4C, DMKN, NCCRP1, TNS4, KCNK7, PLA2G3, GRB7, ABCA12, SLC10A6, CLDN1, TMEM134, LY6D, KLK8, KRT1, MYCL, TMEM45A, SH2D3A, PLA2G4E, KLF3, KRT10, EDDM13, KRT14, GATA3,
CENPP, HR, IFFO2, TP53AIP1, DEGS1, DSG1, RPS6KB2, CLTB, SOX15, PGAP2, CELSR1, IL18, SGPL1, GJB4, HOPX, HNRNPA1P33, CYP4F22, ACER1, ACVR1B, GRHL3, LINC02560, KRTDAP, LTB4R2, ZNF57, SPTSSB,
CRB3, LY6G6C, ZNF440, SACK1F, SCEL, GAN, LIPM, KLF4, IL36RN, DSC1, LGALSL, RCC2, SLURP1, BPIFC, SDR16C5, ATP6V1C2, THEM5, BAIAP2, WFDC5, AQP3, CASZ1, AADACL2, MAL2, ARHGEF35, ZBTB7B,
LIPK, ZDHHC5, NKPD1, COL7A1, CASP14, CLEC2A, ALOX12B, TMEM154, FAM110A, TOP6BL, SEMA3F, CD1A, RAB14, RHBDL2, SLC35F2, RAB11A, CDHR1, UNC93A, ACAD9, CLCA2, SERPINA12, MLIP-IT1, ESRP2, CD207, LYPD6B,
ACVR2A, IL17RE, ZBTB7C, SERPINB7, EIF6, MARK2, MPZL3, LYPD5, OVOL2, KLK5, ALOXE3, RNF227, SH3GL1, MAPK13, LTB4R, CRYBG2, DLX5, AHNAK2, TPRG1, IVL, ELL3, DUSP7, DLX3, IRX3, TNFRSF19,
OVOL1, CPA4, ELOVL4, SP6, SRD5A1, GPR157, HMGCR, STARD5, WNT4, SPTLC3, RELCH, C3orf52, NDFIP2, FERMT1, XKRX, SLC61A1, LINC01805, SYT8, PSAPL1, LAMB4, EPS8L1, RNF43, ACBD3-AS1, WNT3, DLK2,
RNF225, KRT77, OVOL1-AS1, TMEM40, ALS2CL, LINC00885, MINK1, PLA2G4E-AS1, FZD10, ZNF385A, DGKA, RAB27B, TMEM184A, CA12, RORA, EPHA1, LINC02247, NIPAL2, CAPN1, GID8, BLMH, ERBB2, JMJD7, IGFL2, PPP1R14C
